Organism: Homo sapiens
Source: Harmonizome dataset HMDB Metabolites of Enzymes
Set type: metabolite
Association: protein-metabolite associations by manual literature curation
Measurement: association by literature curation

Genes (23):
- ABCB1 (ATP binding cassette subfamily B member 1)
- ABCB11 (ATP binding cassette subfamily B member 11)
- CYP11B1 (cytochrome P450 family 11 subfamily B member 1)
- CYP1A2 (cytochrome P450 family 1 subfamily A member 2)
- CYP2C19 (cytochrome P450 family 2 subfamily C member 19)
- CYP2C8 (cytochrome P450 family 2 subfamily C member 8)
- CYP2C9 (cytochrome P450 family 2 subfamily C member 9)
- CYP2D6 (cytochrome P450 family 2 subfamily D member 6 (gene/pseudogene))
- CYP2E1 (cytochrome P450 family 2 subfamily E member 1)
- CYP3A4 (cytochrome P450 family 3 subfamily A member 4)
- CYP3A5 (cytochrome P450 family 3 subfamily A member 5)
- CYP3A7 (cytochrome P450 family 3 subfamily A member 7)
- FMO1 (flavin containing dimethylaniline monoxygenase 1)
- FMO3 (flavin containing dimethylaniline monoxygenase 3)
- HRH2 (histamine receptor H2)
- SLC22A1 (solute carrier family 22 member 1)
- SLC22A11 (solute carrier family 22 member 11)
- SLC22A2 (solute carrier family 22 member 2)
- SLC22A3 (solute carrier family 22 member 3)
- SLC22A4 (solute carrier family 22 member 4)
- SLC22A5 (solute carrier family 22 member 5)
- SLC22A6 (solute carrier family 22 member 6)
- SLC22A7 (solute carrier family 22 member 7)

Gene list: Cimetidine
A member of the class of guanidines that consists of guanidine carrying a methyl substituent at position 1, a cyano group at position 2 and a 2-{[(5-methyl-1H-imidazol-4-yl)methyl]sulfanyl}ethyl group at position 3. It is a H2-receptor antagonist that inhibits the production of acid in stomach. (Chemical Entities of Biological Interest Ontology, CHEBI_3699)
Link: http://www.hmdb.ca/metabolites/HMDB14644
